Gene list: LS 174T
Species: Homo sapiens
Database: Harmonizome dataset Klijn et al., Nat. Biotechnol., 2015 Cell Line Gene Expression Profiles
Set type: cell line
Association: gene-cell line associations by differential expression of gene across cell lines
Measurement: gene expression by RNA-seq

High expression (942):
MUC6, NAA38, LOC100506248, ZNF511, GTF2A2, MRPL16, C10orf95, EPHB3, MLEC, CASP6, IVD, RGMB-AS1, NDUFAB1, TIMM13, LOC113230, TOMM22, SF3B5, NSMF, GCAT, CSTF2, TSPOAP1-AS1, COX18, C10orf95-AS1, VDR, DCTPP1,
NRARP, ATP5IF1, TMA7, MCAT, PGAM5, MTFP1, PLEKHJ1, ZNF169, SNORD58B, MRPL12, TUFM, MUC3B, GUK1, RPS10, MON1A, TRABD2A, RPSA, PRELID1, TMEM141, MRPL50, PPIL6, MTHFD2L, C19orf48P, MUC3A, RPS10-NUDT3,
DHRS4, SLC27A5, MRM3, NLE1, SNORD88B, APEH, RCC1, PRXL2B, PTMA, RPP14, MRPL49, MCRIP2, ABT1, CYB561D2, ATP1B1, LOC730081, ZNF321P, AIFM3, TNFRSF11A, RPL17, EIF5A, TRAP1, METTL26, EPHB2, RPS2,
ZNF816-ZNF321P, SMPD2, PTGES2, MPDU1, SNORC, MIR4721, RPL22L1, ETHE1, PLPP2, PSMG1, FCGBP, SNORA32, STX10, ATP5ME, MRPS34, MRPS16, SUPT4H1, TNS4, KCNQ1, TMSB10, SLC25A10, ATP2C2, BRI3BP, GLOD4, ZNF593,
STRA13, MIR4653, LGALS4, TUSC2, LOC100507395, C11ORF48, ALDH1B1, OSBPL5, TMEM54, PCYT2, CENPM, TSFM, CLCN3, LOC100129215, SNHG10, ECHS1, SNORD88C, DNPH1, NOX1, UQCC3, DNAJA3, NPRL2, RPS19BP1, MRPS2, FBXL15,
NDUFB2-AS1, LRP4, TIMM8B, PHB1, GCDH, CD320, MRPL17, MUC12, ECE2, SLC66A2, MARCHF8, COX7A2, SLC12A2, CIB1, TMEM45B, SCLY, RPL17-C18orf32, DHRS4L2, CBX8, PRMT1, TIMM44, NTHL1, SLC25A11, HNRNPAB, STOML2,
RPS9, MICOS10-NBL1, COX7C, SMIM20, LRP4-AS1, AUP1, TMEM52, FRAT2, NOXO1, RPL9, C1orf159, SAPCD2, CES3, RGMB, ADAP1, ETS2, TOE1, LAGE3P1, EIF3I, SPRYD4, MRPL34, HSPD1, EIF4E2, C9orf152, RPUSD4,
MRPL57, TMEM106C, DMAC1, TTC19, SELENOW, SNHG9, CANT1, BCKDHB, NDUFA7, SSNA1, GPR35, UQCRFS1, MRPL4, GLRX5, DYNLT2, BDH1, MT1E, SLC68A1, ARL6IP4, STUB1, TRIM2, IBA57, UBE2F-SCLY, EBP, TRIM54,
PFKL, RPS17, KLHDC4, UQCRC1, GMDS, COX11, TIMCC, ZNRF3, CLUH, UST, SNORD49B, NCBP2AS2, ASIC1, CORT, MRPL18, SIGMAR1, ZDHHC6, RRP7A, PHF5A, LINC01311, MRPL41, CCDC71, GJC2, PIH1D1, COXFA4L2,
NABP2, NFU1, HSPE1, CHDH, PNPO, TSLIG3C, SOX9, PEX7, POLR2H, IL17RB, CIAO2B, UQCRQ, MICOS10, ZWINT, DFFB, EEF1B2, ABHD11, AGMAT, NHP2, PDSS1, OAZ1, FBXO31, ETV4, AK1, GARIN5A,
PRR15L, PROZ, HSPA8, FOXRED1, FABP5, CC2D1A, RNF126, MGST2, MRPS18A, TPST2, TMEM186, MRTO4, TRPM2, NME3, HSPE1-MOB4, LSM4, GMPPB, NBL1, NOS3, TTC5, MAP7, MIR4453, SNORD86, SHMT1, MRPL35,
SCO2, AKAP1, MRPL46, ETV2, EFNA3, TTC38, DPH2, AP1S1, LETM1, TPMT, KCNQ1OT1, MKRN2OS, ESRRA, RPL35, TMEM208, TNFSF9, CLDN7, C1QBP, POTEF, LOC391322, NPM3, AURKAIP1, TRMU, CISD2, KHK,
PDSS2, IMP4, NDUFA9, PHB2, GPD1, HDHD5, GFUS, SPTBN1, POLR2F, SLC25A39, POP5, DTYMK, RPL8, CCNP, COX4I1, NCLN, KIF9, SLC10A5, RPP25L, RDH13, LRRC75A, SNHG19, CHST5, SELENOK, TTLL12,
CDC26, COQ3, MRPL14, SLC33A2, CYB5D1, RGS14, SCO1, CAPN15, ZDHHC3, ADORA2B, ARV1, RABL3, TMEM147, GLYCTK, SLC25A5-AS1, NDUFS7, ACADS, CMC1, RSPH1, POLR2E, SLC25A19, SDF2L1, CHCHD4, SNRNP25, SZRD1,
UQCR11, B4GALNT4, GRPEL1, LARGE2, NDUFB2, PMPCA, SIGIRR, DENND1C, MIR1227, SLC67A2, MTCH2, ZBED3, MECR, DCAF11, MPND, TUBB4B, MARS2, ERCC6L2-AS1, NDRG2, MSH4, VPS25, TPRN, GUCY2C, SOD1, NPDC1,
DNAJC15, TOMM5, HTRA2, NDUFS3, ADGRF3, COPS9, PKDREJ, PLEK2, COX5B, LOC100131373, CALML4, IFRD2, LOC100505666, SLC2A4, STAB2, NOP16, ILF3-DT, DGKQ, ARHGAP44, PTPMT1, RGS12, HSD17B4, FBL, SNORD89, BRMS1,
PREB, CEMIP, MRPL37, MIR3651, DYNC2I2, COX14, SUGT1P3, CACNB2, HACL2, THRA, POLR1C, GATD1, MRPS26, SRD5A3, SPHK2, DNAJC11, CNNM3, CCNI2, LYG2, SLC9B1, ATG9B, EFNA4, PIGL, TRUB2, MRPS25,
DUS1L, LOC100507373, SMIM12, LOC100132272, MYCL, SNORA84, SENP3-EIF4A1, EMG1, LIAS, APOBR, KCNRG, TRAPPC4, AQP11, GAPDH, WDR18, EARS2, ASAH2B, MRPS28, NUBP2, DQX1, MTLN, EMC10, HIRA, CHCHD1, TRMT112,
SIAE, LOC143666, ARPIN, HMBS, KRTCAP3, SLC35A3, PUSL1, MRPL20, AFG2B, UQCC4, FBXW5, RAB15, ATP5F1D, DNPEP, FUT2, ATP8B1, CKS2, GLS2, PNPLA7, LOC100505870, PAGR1, NDUFB7, ZNF576, RPL27, PTRH1,
IGFALS, CYP51A1-AS1, ECH1, RPS26, NKD1, FAT1, LOC100129518, AKAP8, TRIR, DHRS4-AS1, TSEN2, TMEM168, IDH3B, TEDC2, DLL4, TRIM7, ALKBH2, SIRT6, MMEL1, NCKIPSD, ENGASE, MGC72080, ACADVL, IL15, TST,
SUCLG1, FERMT1, MFSD2A, MMACHC, TSNARE1, GPX2, RPL21, GNPNAT1, SNHG29, NUDT16L1, MFSD11, ABHD14A-ACY1, GAR1, COMTD1, ZSWIM5, DGAT1, CNPY2, DANCR, AP1S3, LSM7, COX6A1, UQCC5, NCR3LG1, FAAH, SNORA26,
TWNK, CXCL16, SERPINB1, GRTP1, PSMB6, DNAH6, MRPL23, PRKAR2A, PHETA1, MIR636, CHRNB1, RPUSD2, BMP4, CCDC175, CCDC124, SERINC5, SRSF7, ANKRD39, SLC19A1, PAM16, SURF6, RRP7BP, PLEKHH1, SNHG3, PLIN5,
PLCB3, AXIN2, MRPS12, COQ2, ABHD17A, RPS6KB2, RANBP1, PDF, SNORD12, WDR74, RPS29, PDZD8, AJM1, HYAL2, PCBD1, FHIP1B, MED11, ERN2, AARSD1, FABP6, ATPAF2, FGFBP3, RPL14, MRPL43, JMJD8,
UFD1, VIL1, CISD3, SIM2, FZD5, TLCD3A, CA9, ABHD14A, ARHGEF19, FAM32A, ARHGEF10L, KEAP1, MIEN1, H2AZ1, CSKMT, MVD, GJD3, GLB1L2, POMGNT2, TMEM177, PYM1, MTFMT, F12, NDUFB8, SNORD104,
RPL18A, IMPDH2, CFD, SLC16A13, CRLS1, SELENOH, BRME1, GET3, MARVELD3, TRAPPC3, MIF-AS1, HYPK, MIF, COQ9, RNF43, ITGAE, COA7, NTMT1, NDUFA10, PREP, ABHD13, TMEM183A, STAMBPL1, NDUFB6, CLDN20,
SNORA6, RASL11A, EIF4A1, EEPD1, ACY1, MLST8, AHCYL2, NUDCD2, ZNHIT3, GREB1L, PDHX, RN7SL1, PTCH1, INO80E, TMEM223, ZNF263, ACER2, CYP2S1, ABHD17C, RPAIN, MIR3656, RCC1L, TOR4A, TSC22D1, PODXL2,
MRPL19, AGAP1, SPOUT1, RMDN3, CLCN2, TNFSF13, CHAC2, ATP5MC3, LYG1, ARPC4, ARVCF, NPC1L1, MRPL3, C2orf72, HSD17B12, MRPL30, SATB2, ATP5F1B, NPFF, ZNF205-AS1, MLXIPL, SNORD83A, SELENOF, GEMIN4, TNFRSF10C,
TRMT10A, SENP3, TFB2M, ANTKMT, SLC31A1, ALG14, MT1X, TMEM144, CCDC51, OXSM, CDHR5, NOSTRIN, ICOSLG, CDK4, EMC6, MTA2, IDH2, CCT2, NMU, S100A14, SNORA29, HNF1A, NDUFB10, ABHD6, LSM2,
LOC100507546, LINC01011, GRWD1, TXN, PDE12, MTG1, ASL, PLLP, REPIN1, IRAK1BP1, YBX1, UQCC2, GLRX3, PSMB5, SNU13, SRSF3, RAN, RPL23AP64, SH3BGRL2, IMP3, PAXIP1-DT, SLC7A5P2, EIF4E, PRDX2, COX20,
TMEM14A, LBR, CCDC57, TMEM63A, DDX49, STT3B, MPV17L2, GREP1, SNORD74, POP7, RTCB, SHPK, ARIH2OS, GMEB1, SNORD55, SLC12A9, SLC9A3, SYNGR2, EIF3IP1, PXYLP1, DHRS4L1, PSMA5, LOC100505549, TXNDC17, SEMA3G,
REEP4, PRADC1, RPS15AP10, RHOU, NSUN4, SLC39A10, PEMT, TSPO, PPID, CTBP2, COA3, VPS51, UMPS, ABCA15P, SNHG4, AQP6, SFT2D1, ATP6V0B, ITPA, COQ4, MAD2L1, RPS6KA1, NME2, PAQR4, OCLM,
GINS2, SORD, PAQR8, ARPIN-AP3S2, TSPAN7, BOK, REX1BD, TCTA, LOC93622, THOP1, FDXR, MICOS13, RPS19, ISOC1, SLC35D1, ZNF562, SNRPG, DPP7, NOL12, PTPRB, INO80C, MIR4707, MRPL52, CCDC12, TOLLIP-DT,
PIN4P1, SIVA1, MZT2A, ABLIM2, ENTPD6, UQCRC2, DHRS2, SURF1, SDHB, LMAN2, BUD23, TMEM238, HOOK1, TMEM18, ABHD14B, ZNF774, TPT1, REXO4, URB1-DT, NMRAL1, SNORD63, ATP5MK, SNORD48, GAS6-AS1, TPGS1,
DBIL5P, SNORA57, RN7SL2, MIS18A, TRA2B, TBXAS1, BORCS6, HSD11B2, MED31, MRPL55, AKR7A3, PSMA6, LOC100128979, MIR4453HG, NOTCH1, SMIM3, DDX51, SRPK1, RRP1, LOC100129484, SGPP2, RPL36, FARS2, SDHAF3, LRIG3,
GPD1L, QDPR, MAEA, RPL27A, MRPS7, PCCB, ID3, RPP38-DT, LOC100507346, SNORA1, ASF1B, LOC256880, MPC2, RPL3, MRPL44, AXDND1, PPA2, SMAGP, L2HGDH, RGL4, ZBTB7A, U2AF1, ELAPOR1, CPNE7, RFK,
SLC27A4, ETFB, EIF2B5, THAP7, MIR639, H2AC20, BORCS5, LOC100289361, MRPL11, SLC44A4, LOC284009, PCNA-AS1, GLTPD2, OSBP, SLC71A2, DPM3, NOP14, SNORD110, ZNHIT2, EMC9, ABCA2, HAUS7, HOOK2, CYCS, NME7,
PICK1, SLC37A1, TXN2, RBM47, TMX2, HDHD3, RFC2, RSAD1, PTPRE, TRAF7, PEX10, NOP9, TPTE2P5, RASSF3, RPP40, SDHD, EIF3G, TMED2, XTBD1, AK2, ACAA1, PPARA, TIMM8A, POC1B, POLE3,
METTL2B, CAMKK1, ALDH16A1, CRACR2B, TMEM101, MRPL58, LONP1, PYCR1, AMD1, GNB1L, POLD2, TMEM179B, SIRT7, SPATA2L, SPCS1, TMEM161A, PRDM10-DT

Low expression (643):
FXR1, POT1, FBXO11, DMXL2, IK, DNAJC18, NRDC, PIP5K1A, UBE2Q2, VIRMA, BTN2A2, UBE2Q2P1, DPF1, CERK, BTN2A1, WDR26, ODAD4, MTCL2, ZBTB10, RTN2, DNMT3A, STARD3NL, SMIM30, PLEKHG2, LOC286367,
ARID4B, MYO5A, TLCD5, LMOD1, RAB14, PTPN9, NICN1, SKIDA1, RBMS1, GOLGA6L5P, MR1, GPRIN1, IFT70A, VEGFB, SYNJ1, ZNF182, ZNF605, TTC21B, NFE2L1, UBE2E2, USP11, ZNF143, SKIC3, SMAP1, SCN8A,
ZCWPW1, CPNE2, MAGED2, UBA2, ZNF148, TMOD2, SOCS3, ANKRD34A, TBKBP1, IFT80, BTN2A3P, FBXL2, B3GAT2, PBX3, XRN1, TCTN1, DEGS1, ATP6V1C1, CHN1, VPS8, ERFE, FSD1L, GIT2, APOC1, TAF1B,
CERCAM, VAV2, ITPR1, BATF3, APBB1, CEP164, CEP112, ZNF140, CEP85L, GPR176, RAB3GAP2, SPAG16, MT-TL1, SPMIP4, UBR5, AMZ2, NCOA3, PIK3CA, WASHC4, APH1B, SYNGR1, PLEKHH2, MNAT1, LOC100506844, PRSS27,
ACTR10, KCNN3, CRNDE, CHST14, SOCS1, ICA1L, MAP3K12, ATP6V1H, FAM184A, TOGARAM1, GNB5, RGS19, ORAI2, PRR11, QKI, RICTOR, CUL2, CD83, PRRC2A, ZNF12, NXPE3, YPEL5, PPP4R4, ZBTB46, PKN1,
HSF2BP, PHTF1, FAM228B, PNMA1, ZNF547, KATNAL1, GAREM2, KDM6A, PRXL2C, TP53BP2, PJA2, CARMIL2, SIX1, CWF19L2, KIRREL2, PCED1B, FBXO15, OGFRL1, SEC31A, TRAPPC2B, GFPT2, ZKSCAN5, ZACN, KIF3C, GFOD3P,
FBXW11, SCAPER, HSD17B14, CDK13, ZNF548, FAM78A, AGAP2, CUL1, USP15, FIP1L1, OSBPL11, CNOT4, TRAFD1, ZNF420, TMEM45A, KIFAP3, MECP2, RBAK, TRIM9, GTF2IRD1P1, GPRC5B, ZNF10, SAMTOR, DTNB, KBTBD2,
SRGAP2, TP53INP2, MDGA1, FUZ, NREP, TMEFF1, DPYD, CHM, RIT1, DDX42, RDX, DHX40, RAD50, NFATC1, GABBR1, RB1CC1, MEF2A, VPS13B, AKAP6, TLR1, DBN1, PACS1, HVCN1, PDS5A, ZC3H3,
FAM171A2, TCEA2, SRGAP2B, TBC1D9, SLC24A5, AGAP2-AS1, RNF111, ZNF281, KIAA0319L, ARHGEF25, RRAGD, DTX3, RIMKLB, ZNF26, ABL2, TRIM23, COPA, BACE1-AS, UVRAG, CDK17, TTC23L, TMEM263, ADAM22, FBXO43, BOD1L1,
USP32, EIF4G3, CDC27, FAM220A, ZNF449, LOC730257, SEPTIN7, DIP2C, IRF9, MEIS3, CBX6, TANC2, BACE1, FTCDNL1, NPTXR, TAB2, SECISBP2L, TXNDC9, SHROOM2, IFRD1, CARD9, GAB1, TBC1D25, SMARCAL1, ELMO2,
ZFP69, PRKAR2B, SOS2, DLX4, XPO5, GNA13, SYTL3, MAP4K5, DNAJB5, ZNF512B, ZFAT, DYNC2H1, B4GALNT1, ZNF319, SCN1B, GPSM1, CSDE1, ROBO3, CCDC136, DYNC1I2, MSH6, CEP290, ERCC4, THBS3, RNF19A,
TNXB, TECTA, SPATC1L, ANKS1B, NUDT17, BCAS3, RUSC2, AKAP8L, TTK, LOC374443, SYT15, LIMD2, DDX27, PRG4, FBXO38, SOCS5, IRX5, TBCEL, CIBAR1, PIK3CD, JAZF1, MIDEAS, AMOTL1, SGTB, THAP11,
ZNF304, TOB2P1, FERMT2, RPS6KC1, CCDC88A, GNAO1, KCND1, CNIH2, GPN1, DDIT3, TFE3, ETAA1, SAMD9L, NUAK1, ZCRB1, FSIP1, SH3GLB1, TOP2A, WDR54, KAT7, HOOK3, ANKRD33B, FEZ1, MAP1A, APOE,
SPINDOC, SETX, ZNF284, PHF1, SEC14L1, HYLS1, LRRC8C, ANK2, AHCTF1, AP3B1, ZKSCAN2, PPP2R1A, RC3H2, ADNP, CTSL, LCP1, ZDHHC2, LONRF1, TMCC2, ABCG2, ADGRB2, ZC3H7A, DEMA1, ASB7, NVL,
SLC16A6, MEF2D, VEZF1, TET1, APLP1, ZNF211, CUL4B, EPS15, TMEM237, NAT14, TTF1, WDR11, TIMP2, TSPAN10, RNR2, ARMC8, MGAT5B, ZER1, PRICKLE2, SCD5, NLGN3, ZNF264, PHF21A, FTCD, RAB31,
MAN1C1, TICAM2, CPLANE1, POGZ, SLC30A4, RECQL, HECW2, OPTN, ARFGEF1, SHISA4, CLIP4, BTN3A1, ITCH, OAT, MPP2, ADAMTS6, BIRC2, SNX29, CHIC1, TMEM67, RABGEF1, RAI14, TIAM1, FARP1, PIAS1,
MPP1, DDX59, NLGN2, COPB1, TM2D1, BMPR2, ZFAND3, CERS5, IFT25, TMEM225B, ZBTB34, LOC100507156, PARP6, ADORA2A, PRKD3, NCK1, OBSL1, COL9A2, ATP8B2, DLX2, RAB3GAP1, NSF, IFIT3, MTNAP1, PKD1L2,
ZNF385A, MAP1S, INTS6, GJC1, DENND5A, SCHIP1, MC1R, RLF, IQCJ-SCHIP1, TRMT1L, RNF146, HOXC6, DNAAF9, NTN1, SNX24, USP9X, SLC4A3, RAB29, VPS50, DCAF5, ZNF655, ZNF530, ARL10, LIX1L, SMG7,
SOAT1, SEPTIN3, LTN1, PRKAR2A-AS1, KDM4D, ZFR, NXN, FRMD6, BCAP29, OLFML2A, RPRD2, ATP11C, BTN3A3, SPACA9, ASXL1, RASSF8, TLK2, SAMD9, ZNFX1, HLTF, CEP170, ZIC2, N4BP1, MAP3K2, CBL,
ITGA2B, AP4E1, KHDC1, SMARCAD1, BRD3OS, SCAMP5, HDAC9, GGT7, POGLUT3, PAIP2, HADHB, CHD9, TAOK1, NHLH1, MATR3, BLVRA, CLASP1, DENND4A, GAB3, UBTD2, ASAP3, R3HDM2, RUFY2, RGS9BP, PALS1,
SMARCA1, MT-CO2, AOX1, LPIN2, KIF23, N4BP2, ZNF543, KLF12, ZNF222, CC2D2A, ROCK1, SLC7A2, ITGA5, VPS45, ST3GAL5, BEND7, ETS1, ZNF34, IRF2BPL, INPP4A, MFAP3, DMTF1, USP20, SPACDR, HBP1,
MRE11, LARP6, ZC3H11A, ATOSA, DPF2, SRRM3, PPP1R12A, HEG1, PPOX, SIX4, GTF2E1, PHF12, TMOD1, MYOM1, WIPF1, HDGFL3, ZNF853, RALGAPB, CGAS, TRIM33, CDC16, ULK2, DST, OBI1, CBLL1,
PPP1R18, KLHL3, NPR3, SCARF2, ATP10D, TGFB1, CCDC87, BCKDK, RECQL5, ETNK2, ZFYVE1, IL6R, SBNO1, RNF14, WHAMMP3, OSMR, SYNM, DCTN1, C6orf62, C2orf81, DUS4L, PAK2, SLC4A1AP, CIRSR, BMF,
NDST1, BPTF, ANKRD13A, LOC642441, ADAM17, GALNS, DSTNP2, APAF1, ZBTB35, NKAIN1, STAT1, ARL2BP, OSTM1, SGCE, SLC25A43, H2BC18, H2BC7, KCTD12, AMMECR1L, MORC3, JCAD, SLC2A3, ZC3HAV1, DIAPH3, BBIP1,
ZCCHC24, SCYL2, NEK7, LOC100134091, NPEPPS, PRKACA, CHRM4, SPECC1, SEC63, CCNK, LOC643770, IGDCC4, KDM5B, SP3, MAP7D1, IFT70B, RFX2, ATP6V0E2-AS1, REEP2, NAA15, SKIL, POLR3C, AP1M1, MAP3K7CL, TMEM131,
CLPTM1L, MARCKS, STRADA, MARCHF7, ACAP2, DCAF6, CORO6, ZNF217, ARHGEF2, HEATR6, IFIT2, WNT10B, TNNT1, SLC36A4, PHF13, MINDY1, MYH10, TNKS2
